Levonorgestrel
Homo sapiens, DSigDB

Evidence: approved drug, PubChem bioassay activity

Targets (5):
- AR (androgen receptor): Ratio Potency (uM) 0.001 uM; Ratio Potency (uM) 0.00142449 uM; Potency 0.0047 uM; Ratio Potency (uM) 0.00617957 uM
- ESR1 (estrogen receptor 1): Potency 0.0386 uM; Potency 0.3857 uM; Potency 0.4216 uM; Potency 0.4375 uM
- NR3C1 (nuclear receptor subfamily 3 group C member 1): Potency 0.2193 uM; Potency 0.4897 uM; Potency 0.6007 uM
- PGR (progesterone receptor)
- SHBG (sex hormone binding globulin): Kd 0.00123 uM
